Organism: Homo sapiens
Source: ChEA3 tissue library, breast
Content: genes co-expressed with the factor in samples of this tissue

Co-expressed genes (300):
GJB6, USP17L11, SLC35F4, ZNF543, UGT3A1, USP17L9P, DUX4L32, RP11-811I15.1, RP11-72M10.4, RP11-586E1.1, GSTA11P, CLEC4GP1, RP11-56P9.6, BST1, ZNF660, MTCP1, AC005154.7, SPEM2, STRADBP1, RP11-344A7.1, RP11-567B20.1, USP17L8, PNPLA1, IGHEP1, FAM90A22,
RP11-46P12.1, OR2AQ1P, LL22NC03-84E4.11, RP11-191H23.1, POLR3GP2, HIGD1AP17, IFNWP4, RP11-23B5.2, AC018735.1, LRRC74A, SPEM1, RP11-61K20.1, OR10AA1P, NKX2-4, RP11-446H18.1, RP11-46D6.5, SLC60A2, CTD-2037K23.1, RP11-537H15.4, RP11-301G19.2, KRT18P38, MST1L, POU4F3, FRMPD2, VNN3P,
RP11-46D6.4, SDR42E1, AK6P1, EIF4E1B, PSORS1C2, XRCC6P5, AC017081.2, CTBP2P4, USP17L17, AADACL3, SPZ1, FRMPD2B, RP11-384D10.1, HMGB3P2, RP3-422G23.4, FAM90A4P, RPL7P22, OR5BJ1P, TUBB1P1, RYR3, RP11-81B10.2, CTC-360J11.7, PSORS1C1, RP11-211A18.1, RP11-393N4.1,
MCTP2, RPL21P104, OR7E111P, RP11-272G22.3, CPQ, OR13K1P, TUBB8P11, L1TD1, USP17L15, IZUMO2, SAPCD2P3, AP000721.4, RP11-597D13.7, RPS12P21, CPNE6, AC073465.1, CTD-2126E3.5, RPL7P12, RP11-432M8.5, TLL2, PFN1P12, RP11-485B17.10, GLB1L, OXCT2, NEXMIF,
LCE1A, TRIL, TMEM238L, ZNF473, OR7E155P, SLC1A7, TMEM72, AC019109.1, POLR3K, TP53TG5, ANXA13, MADCAM1, PRPF38AP1, KLHL36, FAM90A24, HCAR2, RP11-321E2.2, HSPA12A, FAM90A2P, CHST5, NF1P8, MPPE1P1, CTD-2530H12.5, KB-1027C11.4, STX1A,
RP11-59E19.3, RP11-622O11.5, CH17-13I23.2, RP11-687F6.4, SCIMP, SUN3, OR4C48P, REST, THSD7B, OTUD4P1, AC068279.3, RLN3, ERG, BRCC3P1, SEC23IP, NF1P6, ACER2, RP1-95L4.3, SLC17A4, FRMPD3, TUBB8P1, USP9YP4, RP3-336K20__B.2, SLC13A3, ZNF737,
USP45, LRRC37A5P, RUNX3, ARHGAP42P4, RP11-432M8.12, KYNUP2, TMEM132B, ZNF776, ZNF583, PTPRK, POMGNT1, CEACAM20, USP17L16P, MROH8, USP17L6P, PFN1P3, NDST2, RFTN2, GOLGA8VP, HMGB1P39, OR7E108P, PFN1P4, RP11-250H24.6, ARHGAP42P5, RP11-1281K21.3,
ZNF772, SYT15, VSX1, NKAIN3, RP11-134E15.1, USP17L14P, RP11-362I1.2, WFDC3, SPECC1, TNFRSF9, KRABD5, MAGOH2P, ZBTB8B, PEDS1, LPAR3, LDB1, EFHC1, CTC-543D15.1, USP17L10, PRELID3A, RP11-67P15.1, IGKV1OR1-1, RP11-640M9.4, PSMB3P2, AGMO,
FTLP6, RP3-389A20.2, ZNF843, DUX4L46, USP17L7, SLC51B, MLECP1, LRRC37A15P, C5orf47, SYT6, UGGT2, AC004893.10, ZNF260, USP17L2, ZZEF1, KCTD18, ABC7-42404400C24.1, PRDM7, ZNF226, AC009487.6, XRN1, CCNT1, FAM90A12, ZNF549, MTAP,
RASGRP4, GLRA1, PTPRZ1, LHX9, PASK, MST1P2, FAM90A10, ENTPD7, RP11-359B20.1, NICN1, PHLPP2, ZNF85, OR10AK1P, DENND2A, TAF3, CFL1P1, RP11-432M8.9, ZNF525, AC012078.2, RP1-34L19.1, CFAP68, ARMH3, RP11-505K9.4, RP11-166N6.3, ZNF616,
CTD-2006C1.13, RPL3P11, CCDC83, HSD17B1, TUBB8P6, CRIPTO, TTC41P, ZNF329, IL1RAP, ZNF564, TRIM4, KARS1P2, SLC30A5, FAM90A9, CH17-60O17.11, IGHVII-44-2D, CALHM1, PRICKLE2, BTBD7, CCSER1, HSF5, ABCB5, USH1G, AC006335.11, RP1-40G4P.1,
NPAS3, NUTF2P5, PTPN3, SEMA3C, IGKV1OR2-118, DYDC2, PCDHAC1, PEX13, PPP1R3D, MAGI2, AC105342.1, UBA6, TUBB3P1, LINC01347, FOCAD, MSS51, RP11-29O6.2, SLC30A6, AIRE, SLC44A3-AS1, RP11-368M16.3, ZNF566, ZNF773, SERINC5, CDKN2B

Transcription factor: ZNF229 (zinc finger protein 229)
